# asparaginase activity (GO:0004067)

Organism: Saccharomyces cerevisiae
Source: YeastEnrichr library GO Molecular Function 2018
Set type: genes annotated to a Gene Ontology molecular function

Genes (9):
ASP1 MBP1 XBP1 ASP3-2 SWI6 SWI4 ASP3-3 ASP3-1 ASP3-4
